RNA polymerase II carboxy-terminal domain kinase activity (GO:0008353)
Caenorhabditis elegans, WormEnrichr library Coexpression Predicted GO Molecular Function 2018

Set type: genes predicted for the term from their co-expression with genes already linked to it

Genes (138):
- aap-1 (SH2 domain-containing protein)
- ani-1 (Anillin-like protein 1)
- apc-1 (Anaphase-promoting complex subunit 1)
- apc-17 (Anaphase-promoting complex subunit 1)
- ari-1.4 (Ariadne domain-containing protein;RBR-type E3 ubiquitin transferase)
- athp-2 (Bromodomain adjacent to zinc finger domain protein 1A)
- atl-1 (Serine/threonine-protein kinase ATR;non-specific serine/threonine protein kinase)
- atx-3 (Ataxin-3 homolog)
- C17G10.1 (uS12 prolyl 3-hydroxylase)
- C27D9.1 (F-box domain-containing protein)
- cas-2 (C-CAP/cofactor C-like domain-containing protein)
- cec-10 (Chromo domain-containing protein)
- ced-3 (Cell death protein 3 subunit p17)
- chl-1 (ATP-dependent DNA helicase chl-1)
- chs-1 (Chitin synthase chs-1)
- cku-70 (Ku domain-containing protein)
- clk-2 (Telomere length regulation protein clk-2)
- com-1 (DNA endonuclease activator Ctp1 C-terminal domain-containing protein)
- cpb-3 (Cytoplasmic polyadenylation element-binding protein 3)
- cye-1 (G1/S-specific cyclin-E)
- cyn-9 (Peptidyl-prolyl cis-trans isomerase 9)
- ddx-35 (putative ATP-dependent RNA helicase DHX35 homolog)
- disl-2 (DIS3-like exonuclease 2)
- dna-2 (DNA replication ATP-dependent helicase/nuclease DNA2)
- dog-1 (Helicase ATP-binding domain-containing protein)
- drp-1 (Dynamin-1-like protein drp-1)
- egg-4 (Inactive protein-tyrosine phosphatase egg-4)
- egg-5 (Inactive protein-tyrosine phosphatase egg-5)
- ego-1 (RNA-directed RNA polymerase)
- eif-2A (Eukaryotic translation initiation factor 2A)
- exo-3 (DNA-(apurinic or apyrimidinic site) endonuclease;exodeoxyribonuclease III)
- F22G12.4 (ANK_REP_REGION domain-containing protein;FYVE-type domain-containing protein)
- F52B5.2 (Protein kinase domain-containing protein)
- F52C6.3 (Ubiquitin-like domain-containing protein)
- F55A11.4 (EF-hand domain-containing protein)
- gla-3 (C3H1-type domain-containing protein)
- gld-3 (Defective in germ line development protein 3)
- glh-3 (ATP-dependent RNA helicase glh-3)
- glp-1 (glp-1/Notch intracellular domain)
- gly-14 (Alpha-1,3-mannosyl-glycoprotein 2-beta-N-acetylglucosaminyltransferase)
- gpa-16 (Guanine nucleotide-binding protein alpha-16 subunit)
- hat-1 (Histone acetyltransferase type B catalytic subunit)
- hda-10 (Histone deacetylase domain-containing protein)
- him-1 (Structural maintenance of chromosomes protein 1)
- him-3 (HORMA domain-containing protein)
- him-6 (RecQ-like DNA helicase blm-1)
- hira-1 (Protein HIRA;Protein HIRA-like C-terminal domain-containing protein)
- hmg-12 (High mobility group protein hmg-12)
- hop-1 (Presenilin hop-1)
- hpr-17 (uncharacterized protein)
- icp-1 (Inner centromere protein ARK-binding domain-containing protein)
- ife-5 (Eukaryotic translation initiation factor 4E-5)
- ima-1 (Importin subunit alpha-1)
- ima-2 (Importin subunit alpha-2)
- imb-3 (Importin N-terminal domain-containing protein)
- inx-22 (Innexin)
- ipla-3 (Phospholipase A(2);phospholipase A2)
- K07E8.7 (Pseudouridine synthase)
- K12D12.5 (RNase H domain-containing protein)
- kca-1 (Kinesin Cargo Adaptor)
- klp-19 (Kinesin-like protein klp-19)
- lem-4 (Ankyrin repeat and LEM domain-containing protein 2 homolog)
- lex-1 (Tat-binding homolog 7)
- luc-7L3 (Luc7-like protein 3)
- mcm-10 (Protein MCM10 homolog)
- met-2 (Histone-lysine N-methyltransferase met-2)
- mex-1 (C3H1-type domain-containing protein)
- mre-11 (Double-strand break repair protein mre-11)
- mrp-7 (Multidrug resistance protein mrp-7)
- msh-2 (DNA mismatch repair proteins mutS family domain-containing protein)
- msh-5 (MutS protein homolog 5)
- msh-6 (DNA mismatch repair protein)
- mut-7 (Exonuclease mut-7)
- nfi-1 (Nuclear factor I family protein)
- nmy-2 (Myosin-11)
- npp-10 (Nuclear pore complex protein Nup98)
- npp-14 (Nuclear pore complex protein 14)
- npp-16 (Nuclear pore complex protein npp-16)
- npp-9 (Nuclear Pore complex Protein)
- nse-1 (Phorbol-ester/DAG-type domain-containing protein)
- ocrl-1 (Rho-GAP domain-containing protein)
- orc-1 (Origin recognition complex subunit 1)
- par-4 (Serine/threonine-protein kinase par-4)
- parg-1 (Poly(ADP-ribose) glycohydrolase 1;poly(ADP-ribose) glycohydrolase)
- parn-1 (3'-5' exoribonuclease parn-1)
- parp-1 (Poly)
- pgap-1 (GPI inositol-deacylase)
- plk-1 (Serine/threonine-protein kinase plk-1)
- pod-1 (Coronin-7)
- pold-1 (DNA polymerase delta catalytic subunit)
- pole-1 (DNA polymerase epsilon catalytic subunit)
- polh-1 (DNA polymerase eta)
- polq-1 (DNA polymerase theta)
- prg-1 (Piwi-like protein 1)
- psme-4 (Proteasome activator complex subunit 4)
- puf-8 (PUM-HD domain-containing protein)
- rad-51 (DNA repair protein RAD51 homolog)
- rcor-1 (REST corepressor rcor-1)
- rde-4 (DRBM domain-containing protein)
- rga-3 (Rho-GAP domain-containing protein)
- rme-2 (EGF-like domain-containing protein)
- rnp-8 (RRM domain-containing protein)
- rpn-2 (26S proteasome non-ATPase regulatory subunit 1)
- rrf-3 (RNA-directed RNA polymerase)
- rtel-1 (Regulator of telomere elongation helicase 1 homolog)
- samp-1 (Transmembrane protein 201 homolog)
- sart-3 (Spliceosome associated factor 3, U4/U6 recycling protein)
- scc-1 (Sister chromatid cohesion protein 1)
- sep-1 (Separin homolog sep-1)
- sin-3 (Paired amphipathic helix protein sin-3)
- sinh-1 (Stress-activated map kinase-interacting protein 1 homolog)
- smgl-2 (ATP-dependent RNA helicase DHX34)
- snpc-1.2 (SNAPc (Small Nuclear RNA Activating Complex) homolog)
- such-1 (Suppressor of spindle checkpoint defect 1)
- syp-1 (uncharacterized protein)
- T16G12.6 (Exportin-T)
- taf-6.1 (TAF (TBP-associated transcription factor) family;TAF6 C-terminal HEAT repeat domain-containing protein;Transcription initiation factor TFIID subunit 6)
- tbc-2 (PH domain-containing protein)
- tbcd-1 (Tubulin-specific chaperone D)
- tbck-1 (TBC domain-containing protein kinase-like protein)
- tdpt-1 (5'-tyrosyl-DNA phosphodiesterase)
- tim-1 (Protein timeless homolog)
- trr-1 (Transcription-associated protein 1)
- uba-1 (E1 ubiquitin-activating enzyme)
- uba-2 (SUMO-activating enzyme subunit uba-2)
- ufd-3 (PUL domain-containing protein;Ubiquitin fusion degradation protein 3 homolog)
- usp28 (USP domain-containing protein;putative ubiquitin carboxyl-terminal hydrolase K02C4.3)
- wago-1 (Argonaute protein wago-1)
- wee-1.3 (Membrane-associated tyrosine- and threonine-specific cdc2-inhibitory kinase wee-1.3)
- wrn-1 (ATP-dependent helicase wrn-1)
- xpb-1 (General transcription and DNA repair factor IIH helicase/translocase subunit XPB)
- xpf-1 (DNA repair endonuclease XPF)
- Y48B6A.10 (Protein kinase domain-containing protein)
- Y49F6B.9 (RBR-type E3 ubiquitin transferase)
- Y57A10A.31 (RING-type domain-containing protein)
- ythc-2 (putative ATP-dependent RNA helicase spindle-E)
- zipt-7.1 (Zinc transporter zipt-7.1)
- zyg-9 (Zygote defective protein 9)
